# phosphatidylinositol-4,5-bisphosphate phospholipase C activity

Organism: Bos taurus
Source: Gene Ontology annotations
Aspect: molecular function
Evidence codes: IBA biological aspect of ancestor; IEA electronic annotation; IMP mutant phenotype; ISS sequence or structural similarity

Catalysis of the reaction: a 1,2-diacyl-sn-glycero-3-phospho-(1D-myo-inositol-4,5-bisphosphate) + H2O = 1D-myo-inositol 1,4,5-trisphosphate + a 1,2-diacyl-sn-glycerol + H+.

Genes annotated directly (3):
- PLCB1 (phospholipase C beta 1): enables, IMP PMID:8519600; IEA; ISS; IBA
- PLCB4 (phospholipase C beta 4): enables, IEA; IBA
- PLCL2 (phospholipase C like 2): enables, IEA; IBA

Genes annotated directly: enables, IEA (8):
- PLCG2 (phospholipase C gamma 2)
- PLCH2 (phospholipase C eta 2)
- CCL5 (C-C motif chemokine ligand 5)
- PLCE1 (phospholipase C epsilon 1)
- PLCH1 (phospholipase C eta 1)
- PLCD3 (phospholipase C delta 3)
- PLCB2 (phospholipase C beta 2)
- PLCL1 (phospholipase C like 1 (inactive))

Genes annotated directly: enables, IEA; ISS; IBA (4):
- PLCD1 (phospholipase C delta 1)
- PLCD4 (phospholipase C delta 4)
- PLCG1 (phospholipase C gamma 1)
- PLCZ1 (phospholipase C zeta 1)

Identifier: GO:0004435
Synonyms: 1-phosphatidylinositol-4,5-bisphosphate phosphodiesterase activity; phosphatidylinositol-4,5-bisphosphate phospholipase C-type activity
Parent terms: is a C-type glycerophospholipase activity
